# CEP250

Organism: Homo sapiens
Source: Harmonizome dataset Pathway Commons Protein-Protein Interactions
Set type: interacting protein
Association: protein-protein associations from low-throughput or high-throughput protein-protein interaction data
Measurement: association by data aggregation

centrosomal protein 250kDa. This gene encodes a core centrosomal protein required for centriole-centriole cohesion during interphase of the cell cycle. The encoded protein dissociates from the centrosomes when parental centrioles separate at the beginning of mitosis. The protein associates with and is phosphorylated by NIMA-related kinase 2, which is also associated with the centrosome. [provided by RefSeq, Jun 2009] (NCBI Entrez Gene Database, 11190)

Genes (338):
ABLIM1 ABR ACTA2 ACTB ACTG1 ACTN2 ACTN3 ADAMTS1 AFDN AGO2 AJUBA AKAP12 AKT1S1 ALYREF AMER1 AMOT ANKIB1 ANKRD18A APC APP ARAF ARHGEF2 ATF7IP ATP5F1A AURKA
BAD BAIAP2 BANK1 BCAR1 BRAF C1QBP CACNA1S CALM1 CALU CBL CCDC8 CCDC87 CCDC88A CDK11A CDK11B CDK18 CEP350 CEP78 CGN CLASP1 CLASP2 CLINT1 CLSPN CPNE7 CRTC1
CRTC2 CSNK1A1 CUL7 DAP3 DCAF1 DCAF7 DDB1 DDX17 DDX21 DDX24 DDX41 DDX5 DENND4A DES DHX15 DHX9 DOCK7 EEF1A1 EIF4E2 EIF4EBP3 EIF4ENIF1 ENTR1 EPPK1 ESS2 EXOSC6
F7 FAM120A FAM53C FBL FOXO3 FTL GALNT18 GIGYF1 GIGYF2 GOLGA3 GRPR GTF3C3 GTF3C5 H1-0 H1-10 H1-2 H1-3 H1-6 H2AC13 H2AX H2BC5 H4C6 HAUS1 HAUS5 HAX1
HBA2 HBB HDAC4 HDAC5 HDAC7 HERC2 HNF4A HNRNPA2B1 HNRNPC HNRNPF HNRNPH1 HNRNPM HNRNPR HNRNPU HOOK2 HP1BP3 HSP90AA1 HSP90AB1 HSPA1B HSPA1L HSPA2 HSPA5 HSPA8 HSPA9 HUWE1
IGF2BP1 IRS2 IRS4 KAT2B KIF1B KIF1C KIF23 KIF5B KLC1 KLC2 KLC3 KLC4 KRT17 KRT18 KRT8 KSR1 LARP1 LAS1L LGALS3BP LIMA1 LMNA LMO7 LRCH2 LRPPRC LSR
LZTS2 MAGED1 MAGED2 MAP3K2 MAP7D3 MARK2 MARK3 MAST2 MAST3 MATR3 MBD3 MCM7 MIB1 MOGS MOV10 MRPS14 MRPS18B MRPS2 MRPS22 MRPS23 MRPS34 MRPS35 MRPS9 MTMR1 MYH11
MYH13 MYH2 MYH3 MYH7 MYH9 MYL12A MYL3 MYLK2 N4BP2 NADK NAP1L4 NDE1 NEK2 NEURL4 NINL NOC4L NOP2 NPM1 NRF1 NUP62 OSBPL3 PABPC1 PAK4 PARD3 PARD3B
PCBP2 PCM1 PDZD11 PFKFB2 PHLDB2 PIAS1 PKP2 PLEKHA5 PPFIBP1 PRKAR1A PRKCI PRPF19 PRPF3 PRPF4 PRSS1 PSMD6 PTCD3 PTPN14 RAB11FIP1 RAB11FIP2 RABEP1 RAD23A RAF1 RALY RASSF8
RAVER1 RBBP4 RBM14 RCN1 RCN2 REEP1 RPL10 RPL10A RPL11 RPL12 RPL13 RPL13A RPL14 RPL15 RPL18 RPL18A RPL19 RPL21 RPL23 RPL23A RPL24 RPL27 RPL3 RPL30 RPL31
RPL35 RPL4 RPL5 RPL6 RPL7 RPL7A RPL8 RPLP0 RPLP2 RPS10 RPS11 RPS12 RPS13 RPS14 RPS15A RPS16 RPS17 RPS18 RPS19 RPS2 RPS23 RPS25 RPS3 RPS3A RPS4X
RPS6 RPS8 RPS9 RUVBL1 SASS6 SEC16A SHROOM2 SIK2 SIPA1L2 SLC25A6 SNRPD3 SPICE1 SRGAP2 SRSF3 SRSF7 SSX2IP SUPT6H TBC1D1 TBC1D4 TBKBP1 TCAF1 TGIF2LY TIAM1 TNRC6A TP53BP2
TPM1 TRAP1 TRIM28 TRIM32 TRIM37 TRIP11 TSC1 TSC2 TTN TUBA1A TUBA1B TUBA1C TUBB TUBB2A TUBB2B TUBB3 TUBB4A TUBB4B TUBG1 UBB UBC UBR4 UBR5 USP42 USP8
VAMP8 VASP VIM YBX3 YWHAB YWHAE YWHAG YWHAH YWHAQ YWHAZ ZC3HAV1 ZFP36L2 ZKSCAN1

Link: http://www.ncbi.nlm.nih.gov/gene/11190
